Organism: Homo sapiens
Source: Rat Genome Database disease ontology annotations
Evidence codes: IAGP association of genotype and phenotype

Genes annotated directly (1):
- SERPINA7 (serpin family A member 7): IAGP from ClinVar PMID:25741868

Disease: Inherited Thyroxine-Binding Globulin Deficiency
Identifier: DOID:9001797
Synonyms: Tbg Deficiency
Parent terms: is a thyroid gland disease; is a Thyroxine-Binding Globulin Deficiency
